Organism: Drosophila melanogaster
Source: FlyBase phenotype annotations (phenotypic class, or the anatomical structure affected)

Genes whose perturbation gives this phenotype (1):
- spongecake (spongecake): spongecake<1> PMID:9382801

Phenotype: optic lobe
